# (R)-carnitine transmembrane transport

Organism: Saccharomyces cerevisiae S288C
Source: Gene Ontology annotations
Aspect: biological process
Evidence codes: IEA electronic annotation

The process in which (R)-carnitine is transported across a membrane.

Genes annotated directly (1):
- HNM1 (Hnm1p): involved in, IEA

Identifier: GO:1902270
Parent terms: is a (R)-carnitine transport; is a carnitine transmembrane transport
